Organism: Caenorhabditis elegans
Source: WormEnrichr library GO Cellular Component AutoRIF
Set type: genes linked to the term through PubMed papers that mention both

Genes (29):
- cup-5 (Polycystin cation channel PKD1/PKD2 domain-containing protein)
- gcy-36 (Soluble guanylate cyclase gcy-36)
- npr-1 (Neuropeptide receptor npr-1)
- mec-6 (Mechanosensory abnormality protein 6)
- gcy-35 (Guanylate cyclase domain-containing protein;Soluble guanylate cyclase gcy-35)
- tax-2 (Cyclic nucleotide-binding domain-containing protein)
- osm-9 (Ion transport domain-containing protein)
- tax-4 (Cyclic nucleotide-gated channel)
- egl-4 (cGMP-dependent protein kinase;cGMP-dependent protein kinase egl-4)
- che-6 (Cyclic nucleotide-binding domain-containing protein)
- alx-1 (Apoptosis-linked gene 2-interacting protein X 1)
- unc-101 (AP-1 complex subunit mu-1-I;MHD domain-containing protein)
- stl-1 (Stomatin-like protein stl-1)
- deg-1 (Degenerin deg-1)
- ocr-2 (Ion transport domain-containing protein)
- mec-10 (Degenerin mec-10)
- cil-7 (CILiary localization)
- ego-2 (BRO1 domain-containing protein)
- cng-3 (Cyclic nucleotide-binding domain-containing protein)
- acd-1 (DEgenerin Like)
- mec-2 (Band 7 domain-containing protein;Mechanosensory protein 2)
- lov-1 (Location of vulva defective 1)
- nca-2 (Ion transport domain-containing protein)
- did-2 (Charged multivesicular body protein 1b)
- odr-4 (Odorant response abnormal protein 4)
- usp-50 (ubiquitinyl hydrolase 1)
- mrp-4 (Multidrug resistance-associated protein 1)
- unc-77 (Sodium leak channel NALCN)
- mec-4 (Degenerin mec-4)

Set: cation channel complex (GO:0034703)
